Transcription factor: SETBP1 (SET binding protein 1)
Species: Homo sapiens
Database: ChEA3 tissue library, ovary
Content: genes co-expressed with the factor in samples of this tissue

Co-expressed genes (300):
RP11-510I6.2, RP11-325E14.2, AC097721.1, RP5-916O11.3, ADAM5, OR51R1P, RP11-419C19.3, RPL23AP52, SIGLEC16, RP11-477L16.2, HSFY1, RP11-375N9.2, C16orf90, PAICSP4, HSPD1P6, RPL7P42, TULP1, SDHCP2, RPS12P28, KRT18P61, ATF4P1, ATF4P2, ZNF428, PHOX2B, HMGB4,
UBE2L5, ANP32BP3, FAM204BP, RNASE7, PAX1, CTC-260E6.12, AC107982.4, RP11-367E12.4, SPATA46, GTF2IP1, RP11-178C3.6, CTD-2647E9.1, VDAC1P2, ZNF579, RP11-11M20.2, RPL18AP16, ATP5MC2P4, P2RY14, RP11-281O15.2, RP11-428O23.1, SP7, VIT, ABCB10P3, TMED10P1, RP11-603J24.7,
THEM5, RP5-1166A24.1, RPS3P7, ZMYND12, SMPX, FXNP2, RP11-1275J23.3, PCDH12, RP11-235P11.1, AP3S2, CPNE9, ZNF492, RP13-93L13.2, RP11-805F19.4, RP11-552F3.12, OR2D3, PIK3IP1, OR1AA1P, SRRM1P3, SGF29, CAAP1, RGR, AC110299.5, IGHV5-78, UHRF2P1,
RP5-1092L12.2, ANXA2P2, RP11-81B10.2, IGHV3-42, INPP5K, TEN1-CDK3, ESYT3, C22orf46P, RP11-747H12.5, RP11-114H24.4, KRT8P33, FAM135B, RNF148, RP11-403F21.4, ST13P3, SERBP1P3, RP11-9E13.4, HPGDS, ITGA10, NFKBID, CTD-2179L22.1, LL0XNC01-131B10.2, GAB2, TFDP2, RP11-438J1.1,
RP11-117N2.2, ZNF585A, RP11-846F4.6, OR1J1, SH3GL1P2, RPL29P33, MYH3, RP11-69M1.4, RP11-489M13.1, RPL6P25, ZFP90, ARL10, ALPK1, SOCS5P4, RORB, OPRK1, RP11-12A20.10, RPS3AP35, ACTL6B, CTD-2014B16.1, CBX3P9, HNRNPRP1, PCDHB10, TMEM106A, SENP2,
TIPE3, RP11-460G11.2, CTD-3092A11.3, ZNF883, RP11-159H10.1, RAB42, RP13-130D24.1, RUNX1T1, SYT17, CTD-2501B8.1, RP11-142C4.5, GP1BB, CFAP107, TRMT11, SPDYA, SMIM21, CHGB, PCDH11Y, OSTCP2, CD96, PSG3, AC073135.8, CICP6, RPS3AP33, CABP7,
MAML1, CTD-2207O23.12, AACS, RASGRP3, AP000687.1, GPR82, RPS2P32, PRND, GPR63, KIF9, RSL24D1P1, SLC15A1, PRSS35, C21orf58, LA16C-431H6.6, SH3PXD2A, ZNF718, THOC6, RP11-462D18.2, RP11-492I2.1, RPL23AP30, RP11-49I11.2, RP11-29H23.5, CTLA4, TRIM45,
PKP1, SNX29P2, POLR3D, UBOX5, ALDH1L2, LL0XNC01-116E7.1, SPPL2B, DAQB-331I12.15, BCLAF1, SULT1A1, RP11-484L7.1, RIPPLY3, PKD2L2, UVRAG, NBPF2P, CYP2A7, KNTC1, ZNF415, KCNMB2, TSLIG3C, HAUS6P3, RP11-195E2.1, BTK, NAPEPLD, RP11-571F15.2,
IGHV3OR16-15, AC016894.1, KRT18P24, PRRG4, SYT6, RBM15, RP11-57B24.1, KRT8P2, KRT8P32, CEACAMP1, RP3-337H4.6, SPIB, PYROXD2, RP11-154D6.2, FSTL4, RP11-471B18.1, RP11-166B2.1, SHLD1, ZNF969P, MYLKP1, SERPINA10, GIMAP2, CFAP70, ODAPH, FAM90A20,
CSNK1A1, MAP1LC3A, NRBF2P5, CACNG5, NAT10, AC010150.1, CYP2T1P, PCDHGA5, ADGRF3, RAP1BP1, DMRTC1B, AKAP5, LY6G5B, NADK2, ATL1, BMI1, RP5-1063M23.3, HRH4, UNC80, IMMP1L, VSIG10L, VGLL4, PCDHGC4, BNIPL, RP11-1396O13.2,
RP4-714D9.4, PCNX2, CTD-2270N23.1, PPIL3, CTC-329H14.1, MED15P9, RP11-526D8.11, BAG4, ZNF106, TBC1D25, SQOR, MT1A, CEP76, GS1-114I9.3, TMEM161B, PACRGL, ING2, CDK11A, CD40LG, DTX3, RP11-328C8.2, SLX4, RPL23AP82, ZNF273, EMSY,
ADAMTS7P1, GPATCH2L, RP11-781E19.1, PRSS45P, PRDX3P1, CACNA1D, RP11-161H23.10, GLUD1P2, RP11-430L17.1, EP400P1, AC002310.17, SLFN12L, KIF2B, CHMP7, GM2A, IL12RB1, MS4A10, HMGB2P1, CDK5RAP2, AC090498.1, JARID2, CSRNP2, SUMO4, EIF4A1P7, MOV10
